Organism: Rattus norvegicus
Source: Gene Ontology annotations (part 1 of 2)
Aspect: cellular component
Further genes annotated only to more specific terms: 450
Evidence codes: IBA biological aspect of ancestor; IDA direct assay; IEA electronic annotation; ISO sequence orthology; ISS sequence or structural similarity; TAS traceable author statement

Genes annotated directly (49):
- Adarb1 (adenosine deaminase, RNA-specific, B1): located in, IDA PMID:14612560; ISO
- Bnip3 (BCL2 interacting protein 3): located in, IDA PMID:14972662
- Casc3 (CASC3 exon junction complex subunit): is active in, ISO
- Cdk5rap1 (CDK5RAP1 mitochondrial tRNA methylthiotransferase): is active in, ISO
- Cmas (cytidine monophosphate N-acetylneuraminic acid synthetase): is active in, ISO
- Dhx9 (DExH-box helicase 9): located in, IEA; ISO | part of, IEA
- Dkc1 (dyskerin pseudouridine synthase 1): located in, IDA PMID:7798307; ISO
- Enc1 (ectodermal-neural cortex 1): located in, IDA PMID:9566959
- Fbl (fibrillarin rRNA 2'-O-methyltransferase): located in, IDA PMID:2752212; IEA
- Fmr1 (fragile X messenger ribonucleoprotein 1): located in, IDA PMID:9030614; ISS; ISO
- Fos (Fos proto-oncogene, AP-1 transcription factor subunit): located in, IDA PMID:20053986; TAS; IEA; ISO
- Fubp3 (far upstream element binding protein 3): located in, IDA PMID:23121659
- Gck (glucokinase): located in, IDA PMID:12369705
- Gckr (glucokinase regulator): is active in, IBA | located in, IDA PMID:10518020
- Gpatch11 (G patch domain containing 11): is active in, IBA; ISO | located in, IEA; ISO
- Hnrnph1 (heterogeneous nuclear ribonucleoprotein H1): is active in, IBA | located in, IDA PMID:7512260; IEA; ISO
- Hnrnph2 (heterogeneous nuclear ribonucleoprotein H2): is active in, IBA | located in, ISS; IEA; ISO
- LOC100910017 (60S ribosomal protein L31-like): located in, IDA PMID:8907615
- LOC102550734 (60S ribosomal protein L31-like): located in, IDA PMID:8907615
- LOC120093557 (60S ribosomal protein L31-like): located in, IDA PMID:8907615
- Mapk1 (mitogen activated protein kinase 1): located in, IDA PMID:7889942; TAS; IEA; ISO
- Mapk3 (mitogen activated protein kinase 3): located in, IDA PMID:7889942; IEA; ISO
- Mdm4 (MDM4 regulator of p53): is active in, IBA; ISO | located in, ISO
- Mlxipl (MLX interacting protein-like): is active in, ISO | located in, TAS; ISO
- Mre11 (MRE11 double strand break repair nuclease): located in, IDA PMID:16706843; IEA; ISO
- Mustn1 (musculoskeletal, embryonic nuclear protein 1): located in, IDA PMID:14718386
- Napepld (N-acyl phosphatidylethanolamine phospholipase D): located in, ISS; IEA
- Nkx2-1 (NK2 homeobox 1): located in, IDA PMID:12441357
- Nolc1 (nucleolar and coiled-body phosphoprotein 1): is active in, IBA | located in, IDA PMID:1623516; ISO
- Npm1 (nucleophosmin 1): is active in, IBA | located in, IDA PMID:14635188; IEA; ISO
- Nup98 (nucleoporin 98 and 96 precursor): located in, IDA PMID:7736573; IEA; ISO | part of, IEA
- Pax8 (paired box 8): located in, IDA PMID:12441357; ISO
- Phlpp1 (PH domain and leucine rich repeat protein phosphatase 1): located in, IDA PMID:20819118; IEA
- Pias1 (protein inhibitor of activated STAT, 1): is active in, IBA; IEA; ISO
- Prkg1 (protein kinase cGMP-dependent 1): located in, IDA PMID:18474265
- Rad50 (RAD50 double strand break repair protein): located in, IDA PMID:18212738; ISO
- Rad54b (RAD54 homolog B): is active in, IEA; ISO
- Rnf4 (ring finger protein 4): located in, IDA PMID:20943951; IEA; ISO
- Rngtt (RNA guanylyltransferase and 5'-phosphatase): is active in, IEA; ISO
- Rpl31 (ribosomal protein L31): located in, IDA PMID:8907615
- Rpl31l12 (ribosomal protein L31 like 12): located in, IDA PMID:8907615
- Rpl31l15 (ribosomal protein L31 like 15): located in, IDA PMID:8907615
- Rpl31l2 (ribosomal protein L31-like 2): located in, IDA PMID:8907615
- Rpl31l7 (ribosomal protein L31 like 7): located in, IDA PMID:8907615
- Rpl31l9 (ribosomal protein L31 like 9): located in, IDA PMID:8907615
- Rps15 (ribosomal protein S15): located in, IDA PMID:2829897
- Smc1a (structural maintenance of chromosomes 1A): located in, IDA PMID:10652260; ISO
- Xpc (XPC complex subunit, DNA damage recognition and repair factor): located in, IDA PMID:24930134; IEA; ISO
- Ythdc1 (YTH N6-methyladenosine RNA binding protein C1): is active in, IBA | located in, IDA PMID:10564280

Genes annotated directly: located in, IEA (116):
- Acd (ACD, shelterin complex subunit and telomerase recruitment factor)
- Alkbh5 (alkB homolog 5, RNA demethylase)
- Atrip (ATR interacting protein)
- Bcl11b (BCL11 transcription factor B)
- Bcl7a (BAF chromatin remodeling complex subunit BCL7A)
- Bcl7b (BAF chromatin remodeling complex subunit BCL7B)
- Bcl7c (BAF chromatin remodeling complex subunit BCL7C)
- Brms1 (BRMS1, transcriptional repressor and anoikis regulator)
- C1h19orf84 (similar to human chromosome 19 open reading frame 84)
- Cbll1 (Cbl proto-oncogene like 1)
- Cdk11b (cyclin-dependent kinase 11B)
- Cdk11bl1 (cyclin-dependent kinase 11B like 1)
- Cebpa (CCAAT/enhancer binding protein alpha)
- Chtop (chromatin target of PRMT1)
- Da2-19 (uncharacterized LOC302729)
- Eaf1 (ELL associated factor 1)
- Egr3 (early growth response 3)
- Eloa (elongin A)
- ENSRNOG00000063631
- Eny2 (ENY2, transcription and export complex 2 subunit)
- Esf1 (ESF1 nucleolar pre-rRNA processing protein)
- Fn3krp (fructosamine-3-kinase-related protein)
- Gemin7l1 (gem (nuclear organelle) associated protein 7-like 1)
- Helz2 (helicase with zinc finger 2)
- Heyl (hes-related family bHLH transcription factor with YRPW motif-like)
- Imp4 (IMP U3 small nucleolar ribonucleoprotein 4)
- Kat6a (lysine acetyltransferase 6A)
- Kdm5a (lysine demethylase 5A)
- Kdm6b (lysine demethylase 6B)
- Kmt2d (lysine methyltransferase 2D)
- Krt8 (keratin 8)
- Lhx3 (LIM homeobox 3)
- Lhx4 (LIM homeobox 4)
- Linc00176 (long intergenic non-protein coding RNA 176)
- LOC100359916 (heterogeneous nuclear ribonucleoprotein K-like)
- LOC120098305 (DNA-directed RNA polymerases I, II, and III subunit RPABC3-like)
- LOC317165
- Lrpprc (leucine-rich pentatricopeptide repeat containing)
- Luc7l2 (LUC7 pre-mRNA splicing factor like 2)
- Mcl1 (MCL1 apoptosis regulator, BCL2 family member)
- Mdn1 (midasin AAA ATPase 1)
- Med16 (mediator complex subunit 16)
- Med21 (mediator complex subunit 21)
- Med26 (mediator complex subunit 26)
- Med7 (mediator complex subunit 7)
- Med9 (mediator complex subunit 9)
- Nkrf (NFKB repressing factor)
- Noc4l (nucleolar complex associated 4 homolog)
- Notch4 (notch receptor 4)
- Npb (neuropeptide B)
- Nr2e1 (nuclear receptor subfamily 2, group E, member 1)
- Nupr1 (nuclear protein 1, transcriptional regulator)
- Nxf2 (nuclear RNA export factor 2)
- Nxf7 (nuclear RNA export factor 7)
- Phf13 (PHD finger protein 13)
- Phf20l1 (PHD finger protein 20-like 1)
- Polr1h (RNA polymerase I subunit H)
- Polr2h (RNA polymerase II, I and III subunit H)
- Polr2k (RNA polymerase II, I and III subunit K)
- Polr3f (RNA polymerase III subunit F)
- Ppidl1 (peptidylprolyl isomerase D-like 1)
- Ppig (peptidylprolyl isomerase G)
- Prdm9 (PR/SET domain 9)
- Prmt1l1 (protein arginine methyltransferase 1 like 1)
- Prpf19 (pre-mRNA processing factor 19)
- Psmb8 (proteasome 20S subunit beta 8)
- Pum3l1 (pumilio RNA-binding family member 3 like 1)
- Rag1 (recombination activating 1)
- Rag2 (recombination activating 2)
- Rbm26 (RNA binding motif protein 26)
- Rbm27 (RNA binding motif protein 27)
- Rbmx2 (RNA binding motif protein, X-linked 2)
- Ring1 (ring finger protein 1)
- Riox1 (ribosomal oxygenase 1)
- Rpa3l1 (replication protein A3 like 1)
- Rtf1 (Rtf1, Paf1/RNA polymerase II complex component, homolog (S. cerevisiae))
- Sall1 (spalt-like transcription factor 1)
- Sbds (Sbds, ribosome maturation factor)
- Scnm1 (sodium channel modifier 1)
- Setl1 (SET-like protein 1)
- Setl2 (SET-like protein 2)
- Srp19 (signal recognition particle 19)
- Suds3 (SIN3A corepressor complex component SDS3)
- Suv39h1 (SUV39H1 histone lysine methyltransferase)
- Syncrip (synaptotagmin binding, cytoplasmic RNA interacting protein)
- Syne2 (spectrin repeat containing nuclear envelope protein 2)
- Tab2 (TGF-beta activated kinase 1/MAP3K7 binding protein 2)
- Tbl1xr1 (TBL1X/Y related 1)
- Terf1 (telomeric repeat binding factor 1)
- Terf2ip (TERF2 interacting protein)
- Tex10 (testis expressed 10)
- Thoc1 (THO complex subunit 1)
- Top3a (DNA topoisomerase III alpha)
- Trim33 (tripartite motif-containing 33)
- Zcrb1 (zinc finger CCHC-type and RNA binding motif containing 1)
- Zfp1007l1 (zinc finger protein 1007 like 1)
- Zfp105 (zinc finger protein 105)
- Zfp108 (zinc finger protein 108)
- Zfp111 (zinc finger protein 111)
- Zfp120l2 (zinc finger protein 120 like 2)
- Zfp180 (zinc finger protein 180)
- Zfp266 (zinc finger protein 266)
- Zfp28 (zinc finger protein 28)
- Zfp418l1 (zinc finger protein 418 like 1)
- Zfp431l10 (zinc finger protein 431 like 10)
- Zfp451 (zinc finger protein 451)
- Zfp494l1 (zinc finger protein 494 like 1)
- Zfp583 (zinc finger protein 583)
- Zfp623 (zinc finger protein 623)
- Zfp7 (zinc finger protein 7)
- Zfp933 (zinc finger protein 933)
- Zfp939 (zinc finger protein 939)
- Zfp94l1 (zinc finger protein 94 like 1)
- Zfp950l12 (zinc finger protein 950 like 12)
- Zkscan7 (zinc finger with KRAB and SCAN domains 7)
- Znf235 (zinc finger protein 235)

Genes annotated directly: located in, IEA; ISO (1105):
Smc1b, Mau2, Banp, Aqr, Eipr1, Rfxank, Cstf3, Srebf1, Fance, Nktr, Wdr43, Vrk3, Stag3, Stac3, Fam47e, Skil, Ppp1cb, Mcm3ap, Ctcf, Zc3h4, Stub1, Elac1, Ppp2cb, Camkmt, Pwwp2a,
Hoxb3, Aebp2, Gtf2a1l, Bptf, Fbxo7, Prim2, Nap1l4, Cgas, Drosha, Sirt7, Ankrd17, Ecsit, Eftud2, Crtc3, Mad1l1, Snip1, Pycard, Bms1, Zfp692, Snrnp200, Rif1, Neil2, Tmem98, Nr5a1, Pou2f3,
Ing4, Zfp367, Smcr8, Ppp1ca, Gtf3c6, Inava, Pfkfb2, Polr2c, Myb, Tfcp2, Med10, Polr2b, Zfp94, Barx2, Mycl, Alas1, Tada3, Jazf1, Smarca2, Msrb1, Gemin5, Phf6, Aff3, Wwtr1, Sall4,
Arid3b, Cebpz, Cmip, Poll, Usp39, Top2b, Hus1, Kmt5b, Msc, Agl, S100b, Adat1, Zfp830, Stat3, Xrcc3, Ecpas, Smchd1, Irf2bp2, Hnrnpa2b1, Ankrd61, Celf4, Birc7, Arid1a, Gfi1b, Pm20d2,
Brd9, Akap8, Abtb3, Srrt, Pcgf3, Smc6, U2af2, Rad17, Ect2, Nufip1, Hoxb13, Msh6, Lrrc42, Cirbp, Mindy3, Chmp7, Ice2, Taf4, Taf5, Srf, Pcgf5, Tnip2, Plcz1, Ddx55, Tent5c,
Hmga2, Srpk2, Ttll12, Slbp, Irf4, Dach1, Tert, Ncbp1, Taf6, Ubxn7, Prrx1, Helb, Vcp, Gins3, Sgk2, Ankrd11, Plekha1, Cops7a, Gtf3c4, Tfec, Ncor2, Syvn1, Qrich1, Srsf2, Dhx36,
Tiam2, Smarcd3, Wdr18, Ikzf3, Mapkapk3, Noc3l, Paf1, Nono, Cops8, Rbm22, Ifi35, Polr2e, Repin1, Tmem94, Ankrd10, Tnrc18, Supt16h, Sox9, Rai14, Tcf21, Fmn1, Pprc1, Kansl2, Tulp3, Htatsf1,
Dok7, Stk17b, Rbpms, Rtel1, Mlx, Rtca, Ccdc97, Exo1, Nrde2, Ppme1, Emsy, Atad2, Tmem201, Numa1, Zgpat, Sp1, Fem1c, U2surp, Kpna4, Sox11, Aptx, Nol4, Rlim, Nudcd1, Ankrd23,
Mbtd1, Zfpm2, Ppid, Srsf3, Dap3, Parp2, Rdh14, Tfap2c, Cstf2, Rexo1, Pml, Zfp609, Ipo9, Smc2, Ate1, Sertad2, Foxn2, Nelfcd, Rangrf, Nfkbil1, Frk, Plekha7, Upp1, Rit2, Kdm1b,
Rbfox1, Setd5, Psmd14, Arnt2, Hif1an, Hoxd1, Myo18b, Mbd3, Rprd1b, Kif18b, Gata2, Polr3d, Scrn2, Sapcd2, Dusp26, Nuf2, Gps2, Tcf7l2, Appbp2, Por, Rpl27, Sfmbt1, Sdcbp2, Wapl, Faap24,
Cdk19, Abl1, Zbtb7b, Dyrk1b, Prmt1, Taf1c, Hnrnpk, Onecut2, Commd9, Prpf38a, Mettl3, Prdm10, Tbx3, Dnttip2, Prmt6, Rfc4, Zbtb8b, Haspin, Nsd3, Epm2a, Dnajc7, Ammecr1, Ube2z, Tcf7l1, Stradb,
Zbtb48, Smad4, Polq, Smad3, Vwce, Ciz1, Gtf2b, Dcaf11, Ppm1d, Ptk6, Six5, Anapc2, Ppp1cc, Hsph1, Brms1l, Pdcd6, Oaz3, Cpsf6, Tbx18, Tdg, Parp1, Mbd5, Birc3, Nipbl, Gpatch3,
Hoxb1, Strn3, Atad2b, Smtn, Stk4, Rai1, Vrk1, Brsk1, Neil3, Cdca2, Sf3a2, Gmnn, Exosc4, Fam50a, Exosc2, Sergef, Nelfa, Slx4, Ints13, Mta3, Ccnd1, Rcor3, Flywch1, Trim28, Rad51c,
Limd1, Ncapd2, Naif1, Nudt18, Bnc1, Ppp2r5c, Ptpn14, Tnik, Nploc4, Irak1, Mypn, Ubqln4, Sprtn, Relb, Ddx23, Sp3, Mllt1, Hirip3, Tent4a, Ubn1, Dnmt3a, Akirin1, Xrra1, Rfx1, Kdm4b,
Xpo6, Naaladl2, Gmip, Orc5, Dtl, Fam217b, Prmt5, Acin1, Txnrd3, E2f6, Bap1, Gatad2b, Nr2c2ap, Mtf1, Myf6, Arfgef1, Gstcd, Tpx2, Ldb2, Phax, Chmp1a, Maged2, Slf2, Ino80b, Cutc,
Batf, Bcl11a, Espl1, Ercc6, Tcf20, Tprg1, Tead1, Prpf6, Fbxo28, Psma1, Rbbp7, Xpot, Ranbp2, Ppp1r26, Fen1, Btaf1, Pcna, Khdrbs1, Hand1, Prdm16, Zfp212, Dnd1, Prmt7, Zcchc8, Smarca5,
Cdc14a, Syap1, Bbx, Rcor1, Rragc, Spata4, Clk1, Samhd1, Gli1, Zfp346, Osgep, Stk39, Trim27, Rbm5, Sf1, Klhl7, Dhx38, Zfp184, Usb1, Dnajb4, Pdx1, Smad5, Tspan5, Onecut3, Prkd2,
Parp9, Mbd1, Cdkl1, Hoxc5, Sap30, Zfp317, Bccip, Vezf1, Hoxb7, Gsdma, Nelfb, Cdkn2d, Set, Armc8, Tead4, Rbm11, Cand1, Cenpc, Tbk1, Zfp687, Scaf11, Nedd8, Trappc12, Rrp36, Brd7,
Gemin6, Zmat5, Hnrnpul2, Tdrd3, Pfkfb3, C1h19orf33, Elk3, Atf1, Jph1, Dcaf8, Senp1, Bub1, Zmynd8, Ddx5, Polr3e, Ep400, Zfp655, Zfp521, Hspb8, Pnrc2, Sf3b3, Rnf7, Aff4, Slu7, Ctr9,
Ier2, Ppm1h, Rpp25, Rb1, Epb41l2, Xpo1, Ptov1, Sh3rf3, Airim, Casp14, Morc3, E2f7, En2, Mcm8, Nfat5, Dusp10, Eed, Lsg1, Gtf2f1, Mier3, Prpf8, Cfap68, Pou4f3, Nr0b2, Anapc11,
Dusp23, Fahd1, Kazn, Zfp78, Fadd, Nmnat1, Dusp12, Rnf220, Prpf31, Ints6, Sf3b6, Cenpf, Zfp639, Fam76a, Fezf1, Pttg1ip, Slc4a1ap, Macroh2a1, Tm7sf3, Tp63, Uchl1, Gnl3, Rrm2b, Erg, Rps6ka5,
Tonsl, Samsn1, Prc1, Srcap, Rexo4, Ski, Sox8, Thap1, Dnajb1, Siva1, Arhgap22, Csrnp1, Nek1, Xrcc4, Mideas, Depdc1, Usp4, Cops7b, Pogk, Mnat1, Six1, Npat, Smarcad1, Stk35, Cebpe,
Tia1, Srpk1, Entrep3, Gmeb1, Sap30l, Wdr3, Arid2, Lig3, Spen, Usp1, Gtf2e2, Tfap4, Dsn1, Spag7, Phf7, Cdk1, Pole, Zbtb25, Atf3, Shq1, Cc2d1b, Hoxc11, Nfkbie, Mycbp2, Ehf,
Zc3h12a, Uprt, Dhx33, Ezh1, Eif4a3, Chd3, Kdm2a, Tlk1, Zfp395, Smarcal1, Nek11, Gsdmd, Snrpb, Cbfa2t3, Klf3, Chuk, Sp6, Hoxd11, Hormad2, Sesn1, Gtf2e1, Ndc80, Polh, Ing5, Sh3d19,
Elf2, Inka2, Foxp1, Dlx4, Ewsr1, Hoxa9, H2ac1, Senp6, Ppp2r5d, Vps37c, Pop5, Cops5, Carm1, Get3, Cenpv, Ddn, Trerf1, Ube2o, Mllt10, Dxo, Commd8, Def6, Maz, Sod1, Zzz3,
AABR07028902.1, Zc3h12d, Per2, Ice1, Ikzf5, Dcaf6, Cbx4, Asxl2, Nrl, Psma4, Zfp512b, Polk, Dusp16, Mms19, Ruvbl1, Pgbd5, Usp45, Rae1, Nsmce4a, Efcab6, Dazap1, Pbx1, Tnpo3, Exosc8, Lyst,
Nr1i2, Zbtb1, Mllt3, Smad6, Hivep1, Stau2, Dis3, Ipo7, Hdgf, Chaf1b, Sycp2l, Kdm5b, Ino80, Trmt112, Nsd2, Naa40, Pwwp2b, Ets2, Trmt6, Gpkow, Chd4, Dynll1, Dclre1a, Txk, Riox2,
Rmi1, Setsip, Elk1, Cdc7, Meis1, Clp1, Jak2, Eapp, Tjp3, Hoxa3, Nr1i3, Ppp1r9b, Traip, Kpna3, Adprs, E4f1, Cbx2, Prdm8, Rprd1a, Xrcc6, Zbtb11, Daxx, Prox1, Hoxb2, Snf8,
Surf6, L3mbtl1, Fanca, Bclaf1, Mbd6, Cdk6, Dph1, Thap4, Dmap1, Ccnl2, L3mbtl3, Nudt22, Sox30, Setx, Elp2, Smarcd1, Wdr4, Ddx20, Skic3, Snai1, Atxn1l, C2h1orf52, Klf5, Mdm2, Nxf1,
Dera, Hoxc9, Lin37, Cdk14, Alx4, Timm50, Cpsf1, Rfx3, Phf21a, Polr1e, Med1, Brd8, Pak2, Ncapd3, Yeats4, Rad54l, Mdfic, Ercc2, Taf8, Aspscr1, Ino80e, Nop58, Ppil4, Nsd1, Eef1e1,
Ints3, Phc2, Klf1, Fem1b, Ltv1, Pum1, Ezh2, Btbd8, Nr3c1, Tlx3, Maf1, Nanog, Tslig2, Pwwp3a, Sufu, Chd1l, Plag1, Git2, Dut, Adi1, Bcl9l, Fcho1, Atf6b, Siah1, Ak9,
Polr1g, Clasrp, Rsf1, Phc1, Atg16l2, Smarcc2, En1, Ctdp1, Ehmt1, Dgcr8, Pygo2, Fancm, Mettl16, Kdm3b, Hoxc6, Lcor, Rab3ip, Hmg20b, Orc2, Terf2, Fli1, Crkl, Trim24, Srsf7, Acss2,
Glo1, Nfrkb, Mplkip, Olfm2, Supt5h, Parp11, Pdik1l, Hbz, Epop, Cflar, Pspc1, Mapkbp1, Dimt1, Phf20, Sf3b5, Zfp771, Eif1ad, Exosc10, Rfc2, Traf4, Recql5, Med19, Kif20b, Myo5c, Xab2,
Sim2, Nfkb2, Pelp1, Hnrnpul1, Pgap6, Abca6, Mms22l, Parp3, Kif23, Rragd, Rfc1, Siah2, Xrn2, Cep350, Spc24, Knl1, Hnrnpr, Rcc1, Gcat, Zfp473, Runx3, Isx, Ranbp9, Zfp422, Nsun5,
Ddx1, Zmym3, Ccnl1, Chd9, Atf7ip, Phf12, Mcm2, Nuak1, Cdca7l, Wdr77, Chd7, Tgif1, Mios, Polr2f, Fnbp4, Smarcc1, Dhx16, Spty2d1, Chtf18, Ddx49, Nop14, Mynn, Ttc5, Kmt5c, Serpinb13,
Tsnax, Abhd16b, Spmip6, Ruvbl2, Ints5, Hoxc10, Zcchc9, Ip6k1, Zfp444, Klk6, Tacc2, Ccna2, Exo5, Blm, Wtap, Gtf3c3, Alkbh1, Clspn, Qsox2, Wiz, Foxk1, Dtx1, Nelfe, Morc4, Nfatc2,
Sf3a1, Lsm2, Nxf3, Ciao2b, Nhlrc1, Snrnp70, Cdc45, Rpain, Aurkb, Tspan2, Mesp1, Pparg, Bud31, Sfmbt2, Raly, Rpl23, Trim11, Mettl22, Nudt16, Gemin7, Vhl, Prdm15, Fermt2, Cbx6, Cndp2,
Baz1b, Papolg, Mbip, Foxj2, Itsn1, Runx1t1, Dhx8, Nckipsd, Orc6, Dag1, Snrpa, Gprasp3, Rnpc3, Dhrs2, Rnf38, Mfap3l, Ung, Zc3h13, Stag1, Ino80c, Ell, Spata24, Rbm17, Rbm19, Hoxa13,
Casz1, Topbp1, Hoxa11, Rbm15b, Mapkapk2, S100a4, Sltm, Wdhd1, Mical3, Kat2b, Larp7, Rbm15, Mtrex, Zfp12, Rere, Mcm10, Fzr1, Med28, Ccar2, Chek2, Srsf10, Atxn7, Nmrk2, Pnkp, Tatdn1,
Mbd2, Rbbp5, Prdm14, Cops3, Topors, Rbm38, Cenph, Pole2, Ublcp1, Prdm1, Myf5, Id3, Upf3a, Satb2, Kmt2e, Nvl, Paxx, Rimoc1, Ecd, Cstf1, Rad21, Banf1, Gpn1, Nr1h2, Grhl1,
Zmym6, Polr2d, Khdc4, Prpf3, Plekha8, Brd2, Akna, Zfp91, Plaa, Rnf20, Ikzf1, Klf11, Tcfl5, Alkbh2, Crebrf, Dennd2c, E2f4, Atoh8, Gcfc2, Cipc, Lactb2, Rad1, Tfe3, Zfp629, Spi1,
Zfp366, Snapc2, Polr2i, Scai, Msl1, Cert1, Exosc3, Zfp653, Gabpb2, Birc2, Cdkn2aip, Pknox2, Nacc1, Polr3h, Trib3, Rbm4, Hsf2bp, C17h5orf24, Sympk, Rbm7, Hectd1, Sox5, Map3k2, Tbxt, Cxxc1,
Pgam2, Polm, Itch, Hoxd9, Cdt1, Rbfox3, Gata1, Polr3c, Klf7, Mical2, Srsf5, Zranb1, Sart1, Tasl, Stox1, Cpne3, Cul3, Gzf1, Fgf2, Tesk2, Zfp260, Uaca, Atr, Eef1akmt2, Rps19bp1,
Kmt2a, Cenpp, Bop1, Setdb1, Bmal2, Hoxa10, Brpf1, Upf1, Rbm18, Setd1b, Neil1, Trim65, Pim1, Rara, Top1, Mettl1, Raver1, Lrwd1, Prr7, Pms2, Psmb2, Zscan26, Ankrd1, Irf8, Ccdc62,
Nfe2l2, Ppp1r10, Abhd14b, Nop53, E2f1

Genes annotated directly: located in, ISO (1326):
Trps1, Sertad4, Hnf4g, Cbx3, Cdc14b, Tnip1, Scel, Bag1, Alox5, Dyrk2, Actl6a, Supt7l, Rnf34, Arnt, Nek7, Ptma, Cdk5r1, Vwa5a, Anxa11, Smox, H2ac21, Cd274, Huwe1, Parpbp, Zranb2

GO term: nucleoplasm
That part of the nuclear content other than the chromosomes or the nucleolus.
Identifier: GO:0005654
Parent terms: is a cellular anatomical structure; part of nuclear lumen
Child terms with annotated genes: histone deacetylase complex (76); nuclear pre-replicative complex (2); transcription elongation factor complex (56); nuclear body (850); DNA replication preinitiation complex (13); histone methyltransferase complex (75); nuclear DNA-directed RNA polymerase complex (101); nucleoplasmic periphery of the nuclear pore complex (2)
